Organism: Homo sapiens
Source: ChEA3 tissue library, liver
Content: genes co-expressed with the factor in samples of this tissue

Co-expressed genes (300):
ZNF225, ZNF829, ZNF549, ZNF583, ZNF519, ZNF766, ZNF793, ZNF571, CDKL5, ZNF382, ZFP82, RP11-9J18.1, TULP4, ZNF431, ZNF234, ZNF708, ZNF286A, ZNF85, ZNF154, ZNF43, ZNF774, ZNF805, TMF1, ZNF737, TYW5,
G2E3, ZNF813, RP11-226E21.4, ZNF660, BCAS4, TMEM67, ZNF91, ZNF283, ICA1L, ZNF639, NBEA, CFAP92, DNAH14, ZNF8, RP11-153M7.3, MED17, LINC02210, CSPG4P12, CHST6, ZNF765, ZNF626, ANKRD36, LRRC74B, SLC60A2, GK5,
NSD3, FAM227A, ZNF891, ZNF701, GPATCH2L, DNAI4, STXBP4, SMG1P5, METTL6, ZNF625, USP49, ZSCAN12, FBXL2, ZNF845, HLA-L, HNRNPC, PCNX4, ZNF620, SMAD2, ZNF200, ZNF543, ZNF611, EFCAB11, BCLAF3, RP11-47I22.4,
ARHGAP5, PIK3C3, SUGT1, ZNF460, ZNF79, PACRGL, RPS6KB1, BRWD1, CTD-2245F17.3, TMEM182, RP11-1023L17.1, AGO3, TTC3, TSPAN10, ZKSCAN7, RP11-307A17.2, AC004813.1, ZNF785, LRRFIP1P1, CEP97, LRCH3, TAOK1, EDRF1, KMT2C, RP5-1021I20.4,
ZNF714, RP11-603K19.1, RP11-586D19.1, ZNF675, EMSY, AL023806.1, SANBR, ZCCHC7, CTD-2554C21.2, ZNF525, ZNF347, DISC1, SCAI, ZNF286B, PEAK1, RP5-1063M23.3, ZNF445, EXD2, LCA5L, PSMD10P1, GUSBP1, BIRC6, NCBP3, MED13L, RP11-252A24.2,
LRRC49, FSBP, NMNAT1, ZNF28, HEATR5A, ST13P10, ZNF551, ARID2, ZNF772, ZNF554, WTIP, OBI1, KAT6B, SPTLC2, ZNF426, TOGARAM1, PCDHA4, PRDM5, ATAD2B, SMIM8, DNAJC10, PDZD9, RPS6KA5, TMEM260, ZNF624,
ZNF649, MTERF1, PUS7L, IMPG2, METTL8, ZNF699, ZNF404, ASTN2, ZSCAN20, ACTR8, ZFHX2, VPS13B, SRGAP3, CTD-2026D20.3, ZNF260, SHQ1, RBM12B, GNAI3, EPB41L4A, SLC19A4P, YLPM1, ZNF101, ZNF470, STPG1, COG5,
CHD6, ZSCAN30, UGGT2, ZNF678, KPNA5, EFCAB3, CROCCP3, RP11-687F6.4, ERCC6L2, MED6, WDR70, ZNF233, RNFT2, ZNF667, ZNF573, TBC1D8B, OPRD1, ZNF124, RALGAPA1P1, RP11-722G7.1, DNAL1, ZNF292, MCF2L2, ORC4, ZNF383,
GUSBP3, FER, ZNF677, KLF8, FSIP2, DFFA, TET1, SLC4A8, USP37, ARL17B, ATCAY, LDHAL6CP, BTBD7, BPTF, AL049794.1, REV3L, ZNF226, LRIG2, ASB14, CREB1, KIAA0825, ARFGEF1, MIPOL1, NEMF, MAP4K5,
LRRC37B, SPINK9, PAPOLG, RP11-10O17.1, DENND6A, ZNF484, AC007040.11, FER1L5, HINFP, SHPRH, APPL1, PCDHGB8P, LRIF1, PPM1D, ZNF230, GUSBP2, ZNF440, AC156455.2, MBD5, ZNF568, KIAA0586, RP11-308D16.2, ZNF736, ZNF490, DHX57,
ZNF485, TLK2, TRIP11, CLASP2, RP11-58E21.1, RPGRIP1L, TIAM2, ZNF559-ZNF177, MLANA, ZNF93, KMT2A, POU5F1P4, SCN3B, KIF27, ETF1P2, CCDC122, ANKRD36C, NSUN3, KDM5B, RHOQP1, AVL9, SLC9A7, ZBTB1, ZNF235, HACE1,
ZFR2, RAD51B, HTN1, GSG1, RPS16P5, DDHD1, KDM4D, PHC3, AC092881.1, TMSB4XP6, RIC1, LCORL, MCPH1, RAD9B, RP11-99A14.1, AP4S1, ALG11, ZNF627, KRABD5, MEAK7, ZNF605, C2orf69, RALGAPA1, FRG1JP, ZNF567

Transcription factor: ZNF555 (zinc finger protein 555)
